# severe congenital neutropenia 4

Organism: Drosophila melanogaster
Source: Alliance of Genome Resources disease annotations
Evidence codes: IEA electronic annotation

A severe congenital neutropenia that has material basis in homozygous or compound heterozygous mutation in the G6PC3 gene on chromosome 17q21.31.

Associated genes (1):
- G6P (Glucose-6-Phosphatase): implicated via orthology, IEA based on G6PC3 (Hsa)

Identifier: DOID:0112136
Synonyms: autosomal recessive severe congenital neutropenia due to G6PC3 deficiency; G6PC3-RELATED CONDITION; SCN4; severe congenital neutropenia, autosomal recessive 4; severe congenital neutropenia-pulmonary hypertension-superficial venous angiectasis syndrome
Parent terms: is a severe congenital neutropenia; is a autosomal recessive disease
